Compound: NU1025
Species: Homo sapiens
Database: Probes & Drugs

Targets (8):
- CYP2D6 (cytochrome P450 family 2 subfamily D member 6 (gene/pseudogene)): biochemical pActivity 4.9
- FFP: biochemical pActivity 4.25
- KDM4E (lysine demethylase 4E): biochemical pActivity 4.9
- LEF: biochemical pActivity 4.9
- CYP2C9 (cytochrome P450 family 2 subfamily C member 9): biochemical pActivity 5.4
- CYP2C19 (cytochrome P450 family 2 subfamily C member 19): biochemical pActivity 6.4
- CYP1A2 (cytochrome P450 family 1 subfamily A member 2): biochemical pActivity 4.8
- PARP1 (poly(ADP-ribose) polymerase 1): inhibitor; biochemical pActivity 7.3; cellular pActivity 6.4
